# skeletal muscle fiber adaptation (GO:0043503)

Organism: Homo sapiens
Source: miEAA, GO Annotations indirect mature

microRNAs (16):
hsa-miR-1304-3p, hsa-miR-2276-3p, hsa-miR-411-5p, hsa-miR-4485-5p, hsa-miR-4524a-3p, hsa-miR-4524b-3p, hsa-miR-4676-5p, hsa-miR-4695-3p, hsa-miR-575, hsa-miR-621, hsa-miR-6736-3p, hsa-miR-6787-3p, hsa-miR-6823-5p, hsa-miR-6832-5p, hsa-miR-6858-3p, hsa-miR-6890-3p
